H3K36me3 Fetal Lung
Homo sapiens, Enrichr library Epigenomics Roadmap HM ChIP-seq

Set type: genes marked by a histone modification in a cell type, from ChIP-seq
Resource: http://www.roadmapepigenomics.org/

Genes (384):
ABCC5, ABI2, ACD, ACOX3, ACY1, AGER, AGGF1, AJUBA, AKAP8, ALG5, ALKBH8, AMOTL1, ANAPC1, ANG, ANKIB1, ANKRD49, AP4B1, APC, ARL8B, ARPC3, ATAD2B, ATE1, ATG2B, ATG4C, ATP6V1B2,
ATR, AZI2, AZIN1, B9D2, BLOC1S3, BRIX1, BTBD9, BUD31, CAND1, CAPNS2, CBLL1, CBLL2, CBX3, CCDC142, CCDC82, CCL27, CCNK, CDC26, CDK19, CDR1, CENPO, CEP152, CEP350, CERS5, CETN2,
CETN3, CHML, CHMP2B, CHURC1, CHURC1-FNTB, CLASP1, CLEC4A, CLK4, CNOT1, CNOT4, CNOT6L, COPZ1, COQ4, COX18, COX7A2L, COX7B, CRADD, CRYZL1, CSGALNACT2, CTNS, CTTNBP2NL, CWC22, CWF19L1, CYB561D1, CYP51A1,
DCAF6, DCAKD, DCLRE1B, DCP2, DDX50, DDX51, DDX6, DECR1, DHX8, DMXL1, DNAJC11, DNAJC25, DNAJC25-GNG10, DNAJC27, DND1, DOCK4, DQX1, DYRK1A, EAF1, ECH1, EHMT1, ENOPH1, EP300, EPC2, ERGIC2,
ETNK1, EXOC2, FAM174A, FARSB, FBXL6, FBXO30, FBXW11, FGD6, FKBP2, FKBP3, FNTB, FOXF1, FOXO3, FRYL, GAB1, GALK2, GCC1, GDI1, GDPD3, GLI2, GLRX5, GMIP, GNAI3, GNAQ, GOLGB1,
GPAA1, GPR146, GTF2A1, GTPBP8, HDAC2, HDLBP, HIPK1, HIPK3, HMMR, HNRNPA2B1, HOXB5, HP1BP3, HSP90AB1, HSP90AB3P, HSPB6, ID1, IFT74, IMMP1L, INTS6, IPO8, ITPRIP, ITSN1, JMJD7-PLA2G4B, JTB, KALRN,
KCNQ1OT1, KDM6B, KHK, KIF20B, KLHL18, KLHL24, KRR1, LAG3, LIAS, LIPT2, LMNA, LOXL3, LRRC40, LTA4H, MAGI3, MAN2A1, MAN2B1, MAP3K7, MBNL1, MCRS1, METTL6, MGAT2, MIER1, MIR130A, MIR181B2,
MIR214, MIR22, MIR23A, MIR24-2, MIR26B, MIR27A, MIR302A, MIR302B, MIR302C, MIR302D, MIR367, MIR381, MIR423, MIR424, MIR487B, MIR503, MIR671, MIR744, MIRLET7C, MMAA, MORN5, MPDU1, MPHOSPH9, MYO9A, NAA60,
NAPEPLD, NDUFA6, NDUFA8, NDUFA9, NDUFB11, NDUFB3, NDUFS4, NID2, NLGN2, NME1-NME2, NME2, NME2P1, NMT1, NOC4L, NOP58, NR2F2, NSDHL, NSRP1, NUBPL, NUP153, OGG1, ORC5, PAK1IP1, PAN3, PARD6A,
PCDHB13, PCDHB8, PCID2, PDE7A, PEG10, PEX13, PGBD5, PHF23, PHKA2, PI4K2B, PLA2G4B, PPIG, PPM1B, PPOX, PPP1CB, PPP1R12A, PPP3CB, PRKACB, PRPF4, PRRC2C, PSMA1, PSMA5, PSMB1, PSMG3, PSPC1,
PTPRA, PTPRK, PTPRM, PTRHD1, PUM1, RAB11A, RAD1, RAD51AP1, RAD54L2, RAF1, RAP1GDS1, RARB, RBKS, RBL2, RBM10, RBM33, RLF, RNASE4, RNF13, RNF19A, RNF40, RNFT1, RPIA, RPL9, RPS6KC1,
RSPRY1, RWDD1, SAMD11, SCAF11, SCAPER, SDHC, SDHD, SEC23A, SEC24B, SEMA3A, SEMA3D, SESN3, SETD2, SETD3, SF3B4, SF3B5, SGCE, SHPK, SIPA1L1, SKA3, SLC10A7, SLC13A3, SLC25A2, SLC25A46, SLC30A9,
SLC35A1, SLC35A3, SLC4A1AP, SLC50A1, SLC67A2, SMARCC1, SMCHD1, SNHG10, SNORD32A, SNURF, SNX13, SNX2, SPAG9, SPECC1L, SPRED1, SRGAP1, SRSF11, SS18, STAM2, STARD7, STX18, SUCLA2, SUPT7L, TASP1, TAX1BP1,
TBC1D22A, TBC1D23, TBP, TBX2, TCERG1, THOC7, TIMM8B, TM2D1, TM9SF2, TMEM106B, TMEM11, TMEM147, TMEM168, TMEM214, TMEM91, TMPO, TNPO1, TRAK1, TRAPPC12, TRUB2, TSG101, TSHZ1, TSPYL1, TSPYL6, TXN,
U2SURP, UBL4A, UBLCP1, UBN2, UGGT2, UQCR10, UQCRH, UQCRHL, USO1, USP15, USP48, USPL1, UTP14A, UTP14C, UVRAG, VAPA, VEZT, VPS16, VPS33B, VRK2, WARS2, WASF2, WDR33, WDR83, WNK1,
WTAP, XPO1, ZNF23, ZNF329, ZNF398, ZNF410, ZNF593, ZNF597, ZZZ3
